microRNA set: 2010107G23Rik
Species: Mus musculus
Database: miEAA, miRTarBase mature

microRNAs (5):
- mmu-miR-128-3p
- mmu-miR-804
- mmu-miR-690
- mmu-miR-1195
- mmu-miR-3089-5p
